HCT-15
Homo sapiens, Harmonizome dataset GDSC Cell Line Gene Expression Profiles

Set type: cell line
Association: gene-cell line associations by differential expression of gene across cell lines
Measurement: gene expression by microarray

High expression (160):
APBB2, MLLT10, CAPN7, SUPT4H1, ASCL2, CDH7, HOXB6, OBSCN, OGA, ARSD, ABCB1, HIPK3, HOXB9, MICOS10P1, PITX2, SMU1, AHSA2P, ZNF33B, ZNF91, WAC, PIGL, KCNJ8, HLCS, LRIG2, MAN1A2,
FBXW4, SH3GLB2, CAB39L, ZNF236, SLC41A3, NEK4, NPY4R, TSGA10, FUT1, KAT5, UBFD1, TSN, GPBP1L1, ZNF460, DCTN4, NDP, PPARA, DCAKD, SBNO1, ZNF286A, GRSF1, EXD2, IFT38, RRAGB, ST13,
USP6NL, THRAP3, ZBTB1, OSBP, ODAM, SLC9D1, USP9Y, UTRN, GCC2, SDAD1, WBP4, MGC4859, DENND4C, MAN2B2, CHD8, KDELR1, LMAN1, TEX13B, CARF, H3C6, DOCK1, ARHGEF12, TNNC1, CDX2, RPS6KA6,
B3GALNT1, ZNF200, RAD50, RNF170, GIGYF2, BCKDHB, WDR13, SCARB2, MCOLN3, HNF4G, TRIM10, NSD3, SLC1A1, REV1, FZD3, TMEM39A, C4BPB, TWSG1, RBM4B, AKTIP, ATP8A1, ZCCHC14, PIK3C2A, PKP2, MINDY2,
ZNF84, LIPT1, CNOT6, CNOT8, RCC1, GLYAT, SGPP1, SLC39A9, FPGT, PTER, MINPP1, KCNJ5, CRK, OTUD4, SP1, B3GNT2, LMBRD1, KDM3B, RNF146, FAM215A, TMED7, RNF41, AGAP1, LAMTOR3, UBXN8,
MSH4, ZFY, SH3BP4, IFT56, HOXA6, LGALS8, SLC35E2A, ULBP1, TOM1L1, TBC1D4, ULK2, MAP3K2, SATB2, TMEM59, TRIM52, LATS1, ZBTB3, SCRN3, COQ7, EFCAB14, PTBP3, STT3A, STAM2, ARHGAP5, NR2C1,
DKFZP434C153, TTC19, FUT2, KCNQ1DN, FRAS1, SLC6A20, UST, PFKFB2, ZKSCAN8, ROCK2

Low expression (143):
FTSJ1, SOX5, HDGF, GBX2, SMG7-AS1, TUBG1, TCEA2, ADRA1D, GYPB, SEC31A, GBP1, OASL, SLC28A1, IFI16, TFRC, SH3PXD2A, CHRNA4, FSD1, FNBP1, ST6GAL1, MSH6, RTL8C, CALR, RAD54L, MAP7D1,
DIAPH2-AS1, CIDEB, THAP11, CTNNA2, DTNA, USP20, CXCR2, SF3A3, PTCRA, MYO19, FUZ, GABRR2, MGAT4C, DOK5, PAOX, VCAN, TPTE, OBSL1, MSN, GP2, TWIST1, ZNF22, ZNF512B, CORO2B, MTCH1,
NDUFS5, SCGN, SNRPA1, HSPB6, VPS53, ZNF304, SPHK1, PCDH11Y, NUDT1, DMP1, TMED9, PPP1R3C, EHD3, GRPR, EPHB1, SEZ6L, ANKRD28, MYL10, ATOSB, TBX10, PEA15, MCM10, DRC11, CCDC71, PMF1,
RSPH14, RIPPLY3, HDAC9, VN1R1, PRKACA, WNT5A, VKORC1, COL14A1, MAP4K1, LTBP2, HAUS5, CFL1, GMEB1, ATAD3A, FRMD4A, GRIK1, GTF3C5, PAX1, PDE4A, GJC2, NEIL3, PRMT8, MRM3, GPR27, PMCHL1,
PTTG1, COL8A1, PLTP, C3AR1, TMCC2, ELOVL5, LRIG1, PHEX, EPYC, SAA1, KDM5C, RAB31, FBN1, POU3F1, NRSN2, CRADD, AMIGO2, SARS2, PACS1, FGF16, ALDOC, MAD1L1, GEMIN4, PRR11, CLCA3P,
MTERF1, SPACA1, GUCY1A2, RELN, SELL, PACSIN3, BNIP3, CIB2, NAA10, ESRRG, TUBA1B, AURKB, POLDIP2, CORIN, CAMK4, SNRPN, TNFAIP2, TGFB2
